Organism: Homo sapiens
Source: Harmonizome dataset KEA Substrates of Kinases
Set type: kinase
Association: substrate-kinase associations from low-throughput or high-throughput phosphoproteomics data
Measurement: association by data aggregation

Genes (4):
- CDC20 (cell division cycle 20)
- HDAC1 (histone deacetylase 1)
- SVIL (supervillin)
- BUB3 (BUB3 mitotic checkpoint protein)

Set: BUB1
BUB1 mitotic checkpoint serine/threonine kinase. This gene encodes a serine/threonine-protein kinase that play a central role in mitosis. The encoded protein functions in part by phosphorylating members of the mitotic checkpoint complex and activating the spindle checkpoint. This protein also plays a role in inhibiting the activation of the anaphase promoting complex/cyclosome. This protein may also function in the DNA damage response. Mutations in this gene have been associated with aneuploidy and several forms of cancer. Alternate splicing results in multiple transcript variants. [provided by RefSeq, Jul 2013] (NCBI Entrez Gene Database, 699)
Link: http://www.ncbi.nlm.nih.gov/gene/699
